microRNA set: Rdh1
Species: Mus musculus
Database: miEAA, miRTarBase mature

microRNAs (11):
- mmu-miR-1190
- mmu-miR-1912-3p
- mmu-miR-1958
- mmu-miR-201-5p
- mmu-miR-3063-3p
- mmu-miR-3076-3p
- mmu-miR-466i-3p
- mmu-miR-500-3p
- mmu-miR-501-3p
- mmu-miR-5113
- mmu-miR-763
